Cervical Squamous Cell Carcinoma
Homo sapiens, Harmonizome dataset DisGeNET Gene-Disease Associations

A cervix carcinoma that has_material_basis_in squamous cells of the cervix. (Human Disease Ontology, DOID_3744)

Link: https://www.disgenet.org/browser/0/1/0/C1320453
Set type: disease
Association: gene-disease associations curated from genetic association studies
Measurement: genetic association by data aggregation from genome-wide association and other genetic association studies

Genes (345):
ERBB4, ITGB1, PTK6, PDIA3, IL18R1, PPP1R2C, TAP1, CYBB, TMBIM6, CDC42EP3, CA9, EZH2, NNMT, KEAP1, AATF, JUN, PSCA, OR2AG1, ERCC4, EBI3, ARHGAP24, HMGB2, FOLR1, FBN1, CHCHD1,
CANX, GRAP2, SERPINH1, CDC6, CD226, DCTN6, SOX2, S100A11, FGF7, SSRP1, MAL, RAB2A, THBS2, DDC, HLA-DPB1, TLR1, ZIC1, CXCL12, FABP4, TRIT1, GATA6, ST3GAL1, KLF13, DEPTOR, FGFR2,
IGF1, SIM2, SMUG1, ST6GAL1, EPCAM, TYMS, AGK, TPM3, POLDIP2, ANXA6, DNMT3L, DNAJB7, TERT, CD247, TWIST1, DDX53, NCK1, MYC, TGFB1, VEGFC, AFP, ANGPT1, NFKB1, IFNA17, ROCK1,
ACTB, CTSD, GABPA, PIK3CB, RPS6KA4, CASP8, TINCR, EPHX2, MDM2, UGT1A1, RASSF2, SRSF9, IL10, ADAR, S100B, NCF2, FOXM1, FLT4, ERBB3, MFN2, OGG1, GSTT1, MLH1, AHSA1, DAPK1,
CXCL14, RASSF1, SRA1, HLA-G, ST3GAL4, YY1, TP63, UHRF1, MMP2, USP8, TBX2, CRK, CTLA4, IL4R, HLA-B, PTCH1, ZNF385B, BCL2L2, CPOX, CXCL8, IL12B, SPP1, CTHRC1, ATRAID, MMP9,
SULT1A1, CD274, RMI2, BCL2, VASH1, CLCN3, KRT19, DMBT1, AGA, IL17A, TAFAZZIN, KRT13, DNMT1, SLC52A3, GOLPH3L, IL1A, PDXP, ERBB2, RAD51, TICAM2, RNF19A, HRAS, ALDH1A1, MUTYH, CD163,
DPY30, PIK3CD, EPB41L3, CDKN1B, BDNF, KRAS, HGF, LGALS1, CD109, IGFBP6, MALL, PSMB9, KLF4, EXOC1, ZNRD2, INHA, CASP3, CTCF, RARB, MKI67, PSMB8, TLR4, PIK3CG, RBM45, SNAI1,
MET, CLDN1, THBS1, ICOS, CDKN3, ADM, EPOR, MTDH, HLA-DRB1, BECN1, OGN, TCF3, FLT1, ST8SIA4, HPSE, CKAP4, AURKA, KRT5, ANGPT2, PGR, NLK, ESR1, MAPK14, MAPK3, CDH1,
TP53, TNFRSF11A, IL6, RIPK4, SELE, SYNE1, ERAP1, P2RX7, ZEB1, RBMX2, STAT1, TLR7, PIK3CA, SLC1A5, IL12RB2, CHPT1, KLF5, FHIT, PTEN, CA2, ZNF268, NAT2, WIF1, HMGB1, SP1,
C1QBP, TM7SF2, HLA-DQA1, DIABLO, HIF1A, PAX8, IL10RA, NCOA3, PCNA, DNM2, BIRC2, IFITM1, HSPA4, FTO, APOE, TSHZ1, DCLK3, STAT3, TCIM, CSF2RB, VEGFA, EPO, CD44, CXCL1, CCND1,
SLC2A1, MSLN, DUOX1, PDCD6, TLR2, TMED7, MMP1, MPO, IFNG, ITPR3, MIB1, KIT, BCL2L2-PABPN1, CKB, ANXA5, MCM5, SOS2, CISH, GRB10, CFLAR, VIM, AIMP2, TP73, ADA, HLTF,
IL18, AKT1, NFE2L2, FOLH1, TMED7-TICAM2, KCNH6, NANOG, ERCC2, OSMR, MAPK1, EGFR, RPE65, IFI27, NME1, OPRD1, HLA-A, NQO1, TNF, VPS51, PTHLH, PSMD9, KRT7, UVRAG, CD28, F3,
POU5F1, SLC25A20, KRT17, CEBPA, AKT2, KRT14, CDKN2A, SASH1, S100A9, MSN, TIMP3, PDPN, DHDDS, ST3GAL3, PIWIL1, COX8A, APC, DUT, KRT8, HSPA8, TLR9, ACKR3, NET1, COX5A, NCOA5,
REV1, ERCC1, VEGFD, FAS, HLA-DQB1, TLR3, PRKCD, RTN4, BSG, CIB1, CDK6, ITPKC, KIF20A, RBL1, CTNNB1, GSTM1, MIA, SIRT3, SMAD4, CALR
